microRNA set: posttranscriptional gene silencing by RNA
Species: Homo sapiens
Database: miEAA, miRPathDB GO Biological process mature

microRNAs (47):
hsa-miR-93-5p, hsa-miR-130b-3p, hsa-miR-323a-3p, hsa-miR-31-3p, hsa-miR-26a-5p, hsa-miR-30c-5p, hsa-miR-18a-5p, hsa-let-7a-5p, hsa-miR-145-5p, hsa-miR-107, hsa-miR-454-3p, hsa-miR-301b-3p, hsa-let-7b-5p, hsa-miR-195-5p, hsa-miR-200a-3p, hsa-miR-301a-3p, hsa-miR-148a-3p, hsa-miR-324-5p, hsa-miR-424-5p, hsa-miR-34a-3p, hsa-miR-944, hsa-miR-1207-5p, hsa-miR-19a-3p, hsa-miR-574-3p, hsa-miR-99a-5p,
hsa-miR-505-5p, hsa-miR-27b-3p, hsa-miR-125a-5p, hsa-miR-125b-5p, hsa-miR-23a-3p, hsa-miR-497-5p, hsa-miR-218-5p, hsa-miR-652-3p, hsa-miR-212-3p, hsa-miR-423-3p, hsa-miR-15b-5p, hsa-miR-130a-3p, hsa-miR-29b-1-5p, hsa-miR-138-5p, hsa-miR-16-5p, hsa-miR-221-3p, hsa-miR-152-3p, hsa-miR-96-5p, hsa-miR-34a-5p, hsa-miR-615-3p, hsa-miR-1-3p, hsa-miR-27a-3p
